# amylin receptor complex 3 (GO:0150058)

Organism: Homo sapiens
Source: miEAA, GO Annotations indirect mature

microRNAs (10):
- hsa-miR-29a-3p
- hsa-miR-4698
- hsa-miR-4735-5p
- hsa-miR-548c-3p
- hsa-miR-8063
- hsa-miR-4668-3p
- hsa-miR-4760-3p
- hsa-miR-525-5p
- hsa-miR-520a-5p
- hsa-miR-4424
